Organism: Homo sapiens
Source: Enrichr library BioPlex 2017
Set type: proteins that physically interact with the named protein or belong to its complex
Resource: http://bioplex.hms.harvard.edu/

Genes (43):
- TUBGCP3 (tubulin gamma complex component 3)
- SPRYD3 (SPRY domain containing 3)
- GPHN (gephyrin)
- PPHLN1 (periphilin 1)
- TUBGCP2 (tubulin gamma complex component 2)
- SACK1H (scaffolding CK1 anchoring protein H)
- TRIM27 (tripartite motif containing 27)
- FXR1 (FMR1 autosomal homolog 1)
- RGPD8 (RANBP2 like and GRIP domain containing 8)
- TUBGCP4 (tubulin gamma complex component 4)
- TUBG1 (tubulin gamma 1)
- KIF7 (kinesin family member 7)
- PHKB (phosphorylase kinase regulatory subunit beta)
- FAM120A (family with sequence similarity 120 member A)
- HECTD4 (HECT domain E3 ubiquitin protein ligase 4)
- HERC2 (HECT and RLD domain containing E3 ubiquitin protein ligase 2)
- MZT2A (mitotic spindle organizing protein 2A)
- FMR1 (fragile X messenger ribonucleoprotein 1)
- LENG8 (leukocyte receptor cluster member 8)
- USP54 (ubiquitin specific peptidase 54)
- RAE1 (ribonucleic acid export 1)
- CUL7 (cullin 7)
- FN1 (fibronectin 1)
- HELZ2 (helicase with zinc finger 2)
- DNAJC13 (DnaJ heat shock protein family (Hsp40) member C13)
- FBXO45 (F-box protein 45)
- ACACA (acetyl-CoA carboxylase alpha)
- FXR2 (FMR1 autosomal homolog 2)
- MZT2B (mitotic spindle organizing protein 2B)
- TRAPPC9 (trafficking protein particle complex subunit 9)
- BCKDK (branched chain keto acid dehydrogenase kinase)
- TRAPPC10 (trafficking protein particle complex subunit 10)
- GNE (glucosamine (UDP-N-acetyl)-2-epimerase/N-acetylmannosamine kinase)
- POLE (DNA polymerase epsilon, catalytic subunit)
- TYK2 (tyrosine kinase 2)
- TUBGCP6 (tubulin gamma complex component 6)
- NKRF (NFKB repressing factor)
- MYCBP2 (MYC binding protein 2)
- N4BP2L2 (NEDD4 binding protein 2 like 2)
- TUBGCP5 (tubulin gamma complex component 5)
- TWNK (twinkle mtDNA helicase)
- NEURL4 (neuralized E3 ubiquitin protein ligase 4)
- MIOS (meiosis regulator for oocyte development)

Set: LGALS3BP
